# phosphatidylinositol 3-kinase activator activity

Organism: Macaca mulatta
Source: Gene Ontology annotations
Aspect: molecular function
Evidence codes: IEA electronic annotation

Binds to and increases the activity of a phosphatidylinositol 3-kinase (PI3K).

Genes annotated directly (3):
- PRKD1 (protein kinase D1): enables, IEA
- IRS2 (insulin receptor substrate 2): enables, IEA
- SH3GLB1 (SH3 domain containing GRB2 like, endophilin B1): enables, IEA

Identifier: GO:0141038
Parent terms: is a phosphatidylinositol 3-kinase regulator activity
